# supramolecular fiber

Organism: Danio rerio
Source: Gene Ontology annotations
Aspect: cellular component
Evidence codes: IEA electronic annotation

A polymer consisting of an indefinite number of protein or protein complex subunits that have polymerised to form a fiber-shaped structure.

Genes annotated directly (3):
- col19a1 (collagen, type XIX, alpha 1): located in, IEA
- col16a1 (collagen, type XVI, alpha 1): located in, IEA
- desma (desmin a): located in, IEA

Further genes annotated to more specific terms (299):
fhl1a, krt8, apc, mxd, nes, obscna, klhl40b, map9, synpo2a, dbnlb, kif5c, kif3b, kif2c, tubb6, mxe, kif11, myha, camsap2b, myot, abraa, kif20ba, dst, si:dkey-40c11.2, tuba4l, plecb,
vmac, tpx2, klhl41a, tnni2a.4, aif1l, mtmr12, selenos, clip2, tnnt3b, fmn2b, mxa, col6a4a, sync, pdlim2, ift70, ltbp3, nexn, kcnn1b, reep2, pdlim3b, si:ch211-195o20.7, kcnn1a, kif2a, cimip2b, lmod1b,
cfap107, csnk1db, csnk1da, kbtbd13a, ttn.1, kcnn3, cspp1b, kif22, dspb, myh7bb, tchp, specc1, pdlim7, nefma, klc1a, map1sa, si:ch211-114n24.6, fsd1, clmpa, mapre1b, krt18a.2, snphb, lmod3, cfap161, syne1a,
pkd2, dctn4, klhl40a, cavin4a, gatad1, sack1hb, stard9, tnni1c, fmn2a, polr2m, casq1b, klhl41b, lmod2b, tuba1b, kif21a, dnm1l, cfap53, tpma, mybpc2a, tnni1d, camsap1b, rmdn3, kif13ba, ryr1b, mapre1a,
mapre3a, dspa, map1aa, cfap276, cfap126, reep1, opa1, inab, kif3a, mybpc2b, twf2b, ska2, spega, fmn1, camsap3, si:ch211-197l9.2, gas2l1, mxc, clasp2, bfsp2, slain2, smyd1a, vimr1, neb, krt1-19e,
diaph2, tnni1a, numa1, aurkb, ppp1r12a, ldb3b, cfap206, myoz2b, nefla, smn1, kif13bb, cbfb, narf, mapre3b, myh7ba, myhz1.1l, myom1a, clip3, kif9, coro1ca, mtcl1, kntc1, tnni2b.1, styxl2, ctps1a,
myom2a, klhl21, cep162, lims1, haus2, kif3cb, krt15, myoz1b, krt1-19d, map1ab, tnnc2.1, map6b, specc1la, pierce1, gas2l2, map1sb, arhgef25a, zgc:66447, krt5, si:dkey-222n6.2, si:dkey-222f2.1, amotl2a, tuba2, kif20a, specc1lb,
nrap, myoz3a, nefmb, adprhl1, myh7, cfap210, fbn3, zgc:66156, mxg, myh11a, krt18a.1, synpo2lb, nid1a, coro6, kif23, mxb, tnni4a, map6a, nckap5l, tnni2a.2, cfap20, dnm1b, sack1ha, tnni2a.1, map6d1,
casq1a, myh11b, mxf, kif7, myhz1.2, tubb1, tube1, coro2aa, synpo2b, myh9a, lmod2a, inaa, cep57l1, atat1, kcnn2, tcap, nusap1, cspp1a, tnnt3a, eppk1, arl3b, clmpb, haus6, myhz1.1, sptbn4b,
kif1ab, kif17, drc4, enkur, spast, tpm3, ska1, kif25, si:dkey-29b11.3, lrrc39, unc45b, gfap, tnni4b.1, mtm1, cisha, tppp3, gas2l3, reep3b, kif5aa, enkd1, fbn2, tppp2, lcp1, pyroxd1, myhb,
bag3, fhdc2, zgc:136930, evpla, apc2, mid2, actb2, pls3, fbn1, syne1b, ccdc141, tnnt2e, ska3, katnal1, ldb3a, cenpe, camsap2a, efhc2, synm, klc2, spag8, radil, nav3, tubb2b, efhb,
pls1, myl1, tnnt2b, nme7, mybpha, kif16bb, tuba1c, snpha, krt4, cfap96, bfsp1, myh7l, neff2, myhz1.3, wu:fc13h05, lmod1a, fermt2, krt96, camsap1a, coro1cb, palld, sptbn1, myom1b, myo9aa

Identifier: GO:0099512
Parent terms: is a supramolecular polymer
Child terms with annotated genes: microfibril (5); myosin filament (13); contractile muscle fiber (104); elastic fiber (5); cytoophidium (1); collagen beaded filament (1); polymeric cytoskeletal fiber (195)
